Organism: Homo sapiens
Source: Enrichr library Rummagene signatures
Set type: gene sets mined from supplementary tables of open-access papers
Resource: https://rummagene.com/

Labelled up (152):
ACP3, ACSBG1, ACVR2A, ACY3, ADGRA3, AIPL1, AMDHD1, ANKRD6, ARHGEF5, ARNT2, ART4, ATP2B2, AXIN2, BBOF1, BEGAIN, BFSP2, BNIP5, BRWD1, CACNA1E, CACNA2D1, CCDC62, CHAF1B, CLEC4F, CMTM8, COL23A1,
COL27A1, COL5A3, CPM, CXCR1, DCLK2, DDC, DLX1, DNASE1L3, DOCK9, DST, DYRK1A, EGFL7, ENDOU, EPCAM, EPG5, ERG, ESAM, ETHE1, ETS2, FAM167A, FAM78B, FCRL6, FGF13, FHOD3, FZD6,
GASK1A, GIMAP4, GIMAP8, GPR174, HAAO, HDAC11, HEMGN, HIVEP3, HLCS, HMGCLL1, HMGN1, IFI44, IL20RB, IL2RA, IL33, INSM1, IPCEF1, JHY, KBTBD11, KCNB1, KIAA1958, KIF17, LGALSL, LGR5, LPCAT2,
LRCH2, MAGI1, MAP7, MGST2, MID1, MMP16, MORC3, MPZL2, MYLK, MYOM2, NID2, NKD2, NKG7, NRXN1, PCDH11X, PCDH11Y, PCDH17, PCDH9, PCDHB13, PCDHB15, PCDHB8, PCP4, PCYT1B, PGR, PIGP,
PIPOX, PLOD2, PRDM16, PRG3, PRKAA2, PSMG1, PTPN14, PXDN, PYGM, RAPGEF4, RBM44, RDH10, RELN, RET, RFLNB, ROGDI, SCARF1, SCN4B, SFRP5, SH2D5, SLC17A8, SLC6A12, SLC6A19, SLCO5A1, SOX13,
SPO11, STAT4, STC2, STON1, STON1-GTF2A1L, STOX2, SYTL4, TDRD9, TET1, TGFB3, TMC5, TMEM121, TMEM132E, TMEM255A, TMEM40, TMEM59L, TMEM91, TNIK, TSACC, TSPAN6, TTC3, UBXN11, VIPR1, VPS26C, ZNF286A,
ZNF286B, ZNF354B

Set: PMC4040006-NIHMS575620-supplement-11.xlsx-S1A UP In Ts1Rhr-Supplementary Table 1A Genes Most Differentially Upregulated In Ts1Rhr As Compared To Wild-Type B Cells
Study: PMC4040006
